Hexamethylene bisacetamide
Homo sapiens, Probes & Drugs

Targets (4):
- AMPC: biochemical pActivity 4.0
- KDM4E (lysine demethylase 4E): biochemical pActivity 5.35
- HIF1A (hypoxia inducible factor 1 subunit alpha): biochemical pActivity 4.9
- MAPK1 (mitogen-activated protein kinase 1): biochemical pActivity 5.2
